# IMAGe syndrome ORPHA:85173

Organism: Homo sapiens
Source: Enrichr library Orphanet Augmented 2021
Set type: genes associated with a disease
Resource: http://www.orphadata.org/

Genes (102):
ACIN1, ADGRL1, AMH, ANO8, ARHGAP33, ARVCF, ATAD3B, BAG6, CACTIN, CAD, CBX2, CDH24, CDKN1C, CDT1, CEP131, CHAF1A, CHD4, CHTF18, CPSF1, DAZAP1, DBF4B, DDX11, DDX39B, DGCR8, DHX30,
DIPK1B, DNMT3B, DOT1L, EEF2, EHMT1, EHMT2, FBRSL1, FBXL19, GIGYF1, GPC2, GTF3C5, GTPBP3, H1-10, HAUS5, HCFC1, HIC2, HNRNPA0, HNRNPL, HNRNPUL1, ILF3, INCENP, INTS1, KHSRP, KIF26A, KMT5C,
LLGL1, LMNB2, MAZ, MBD3, MCM7, MTA1, NASP, NCAPD2, NELFA, NSD2, OBSCN, PABPN1, PELP1, PFAS, PKN3, PLCXD1, POLD1, POLE, PPP2R3B, PRRC2A, PRRC2B, PTBP1, PTOV1, RABL6, RCC2,
RCOR2, RECQL4, SAMD1, SCRIB, SEMA6C, SF3A2, SMARCA4, SNRNP200, SNRNP70, SOX12, SPINDOC, SRRT, STRN4, SYMPK, TCF3, TCOF1, TONSL, TRIM28, U2AF2, UBE2O, UHRF1, WDR62, WDR90, WFIKKN1, ZBTB12,
ZNF496, ZNF74
